LINC01803
Homo sapiens, Enrichr library lncHUB lncRNA Co-Expression

Set type: genes whose expression correlates most with the named gene across public RNA-seq samples
Resource: https://amp.pharm.mssm.edu/lnchub/

Genes (100):
AHCYL1, ASB3, ATP1A2, BEND6, BRD3OS, C10orf105, CDK4, CERS1, CHST10, CLU, CNN3, CNPY4, CNTNAP1, CRB2, CSRP2, CTNNA2, CTNND2, DBX2, DENND2A, DNAAF19, DTNA, FAM107A, FAM171A2, FAM181A, FAM187A,
FAM229B, FEZ1, FGF1, FIGN, FMN2, FNDC7, FZD3, GDF1, GFAP, GNA12, GPR37L1, HEPACAM, HEPN1, ITM2C, JAM2, KCNMB4, LIX1, LLGL1, MAGED4, MAGED4B, MAGI2, MLC1, MSI1, NFIX, OR2AE1,
PAX6, PCYT1B, PON2, POU3F2, POU3F4, PSRC1, RFX4, RGMA, SALL2, SCARA3, SEPTIN7, SLC1A3, SLC25A53, SLC39A12, SNN, TCF7L1, TENM4, TMEM221, TMEM231, TMEM240, TRIL, TUBA1A, USP17L11, USP17L12, USP17L13,
USP17L15, USP17L17, USP17L18, USP17L19, USP17L20, USP17L21, USP17L22, USP17L23, USP17L24, USP17L25, USP17L26, USP17L27, USP17L28, USP17L29, USP17L30, WLS, ZCCHC18, ZDHHC15, ZIC1, ZNF423, ZNF454, ZNF501, ZNF521, ZNF793, ZNF853
